Organism: Saccharomyces cerevisiae S288C
Source: Saccharomyces Genome Database phenotype annotations (part 5 of 8)

Genes whose perturbation gives this phenotype, continued:
- PER33: overexpression, large-scale survey PMID:21341307; overexpression, classical genetics, "genetic tug-of-war" method to identify dosage-sensitive genes by measuring the copy number limit fo PMID:23275495
- PET100: null, systematic mutation set PMID:21341307; null, systematic mutation set PMID:23021432
- PET111: null, systematic mutation set PMID:21341307; null, systematic mutation set PMID:23021432
- PET112: null, systematic mutation set PMID:21341307; null, systematic mutation set PMID:23021432; null, systematic mutation set PMID:24151994
- PET117 (Pet117p): null, systematic mutation set PMID:21341307; null, systematic mutation set PMID:23021432; null, systematic mutation set PMID:24151994
- PET123: null, systematic mutation set PMID:21341307
- PET130 (Pet130p): overexpression, large-scale survey PMID:21341307
- PET309: null, systematic mutation set PMID:21341307; null, systematic mutation set PMID:23021432
- PET494 (Pet494p): null, systematic mutation set PMID:24151994
- PET54: null, systematic mutation set PMID:23021432
- PET9: overexpression, large-scale survey PMID:21341307; null, homozygous diploid PMID:22589700; overexpression, classical genetics, "genetic tug-of-war" method to identify dosage-sensitive genes by measuring the copy number limit fo PMID:23275495
- PEX13: overexpression, large-scale survey PMID:21341307
- PEX32: overexpression, large-scale survey PMID:21341307; null, systematic mutation set PMID:21341307
- PEX8: overexpression, large-scale survey PMID:21341307
- PFA4: overexpression, large-scale survey PMID:21341307
- PFA5: overexpression, large-scale survey PMID:21341307
- PFD1: null, systematic mutation set PMID:23021432; null, systematic mutation set PMID:24151994
- PFK1: overexpression, large-scale survey PMID:21341307; null, systematic mutation set PMID:23021432; null, systematic mutation set PMID:24151994
- PFK2: overexpression, large-scale survey PMID:21341307; null, systematic mutation set PMID:21341307
- PFK27 (6-phosphofructo-2-kinase): overexpression, large-scale survey PMID:21341307
- PFY1: overexpression, large-scale survey PMID:21341307
- PGC1: overexpression, large-scale survey PMID:21341307
- PGD1: null, systematic mutation set PMID:21341307; null, systematic mutation set PMID:23021432
- PGK1: overexpression, large-scale survey PMID:21341307
- PGM1: null, systematic mutation set PMID:21341307
- PGM2: null, systematic mutation set PMID:21341307
- PGU1: overexpression, large-scale survey PMID:21341307
- PHB1: overexpression, large-scale survey PMID:21341307
- PHM8: overexpression, large-scale survey PMID:21341307
- PHO11: overexpression, large-scale survey PMID:21341307
- PHO2: null, systematic mutation set PMID:24151994
- PHO23: overexpression, large-scale survey PMID:21341307; null, systematic mutation set PMID:21341307
- PHO3: overexpression, large-scale survey PMID:21341307
- PHO5: overexpression, large-scale survey PMID:21341307
- PHO8 (alkaline phosphatase PHO8): overexpression, large-scale survey PMID:21341307
- PHO80: null, systematic mutation set PMID:24151994
- PHO84: overexpression, large-scale survey PMID:21341307
- PHO85: null, systematic mutation set PMID:21341307; null, systematic mutation set PMID:23021432; null, systematic mutation set PMID:24151994
- PHO86: overexpression, large-scale survey PMID:21341307
- PHO87: overexpression, large-scale survey PMID:21341307
- PHO89: overexpression, large-scale survey PMID:21341307
- PHO90: overexpression, large-scale survey PMID:21341307
- PHS1: overexpression, large-scale survey PMID:21341307
- PIB2: overexpression, large-scale survey PMID:21341307; null, systematic mutation set PMID:21341307
- PIF1: overexpression, classical genetics, slow growth is observed whether or not cells carry the mitochondrial genome PMID:19704012; overexpression, large-scale survey PMID:21341307; null, systematic mutation set PMID:21341307; 1 more
- PIG2 (putative protein phosphatase regulator PIG2): overexpression, large-scale survey PMID:21341307
- PIL1: overexpression, large-scale survey PMID:21341307; overexpression, classical genetics, "genetic tug-of-war" method to identify dosage-sensitive genes by measuring the copy number limit fo PMID:23275495
- PIM1: overexpression, large-scale survey PMID:21341307; null, systematic mutation set PMID:23021432; null, systematic mutation set PMID:24151994
- PIN2 (Pin2p): overexpression, large-scale survey PMID:21341307
- PIN3: overexpression, large-scale survey PMID:21341307; null, systematic mutation set PMID:24151994
- PIN4: overexpression, large-scale survey PMID:21341307; null, systematic mutation set PMID:21341307; null, systematic mutation set PMID:24151994
- PIR3: overexpression, large-scale survey PMID:21341307
- PIS1: overexpression, large-scale survey PMID:21341307
- PKH2: null, systematic mutation set PMID:23021432
- PKR1: null, systematic mutation set PMID:24151994
- PLB1: overexpression, classical genetics PMID:17890783; overexpression, large-scale survey PMID:21341307
- PLB2: overexpression, large-scale survey PMID:21341307
- PLB3: overexpression, large-scale survey PMID:21341307
- PLC1: overexpression, classical genetics, permissive temperature (30°C), reduced growth; effect more severe at 35 deg C PMID:8395015; null, systematic mutation set PMID:21341307; null, systematic mutation set PMID:23021432
- PLM2: overexpression, large-scale survey PMID:21341307
- PLN1: overexpression, large-scale survey PMID:21341307
- PLP2 (Plp2p): overexpression, large-scale survey PMID:21341307
- PMA1 (H(+)-exporting P2-type ATPase PMA1): overexpression, large-scale survey PMID:21341307
- PMC1: overexpression, large-scale survey PMID:21341307
- PMD1: overexpression, large-scale survey PMID:21341307
- PMP1: null, systematic mutation set PMID:24151994
- PMP2: overexpression, classical genetics, "genetic tug-of-war" method to identify dosage-sensitive genes by measuring the copy number limit fo PMID:23275495
- PMP3: overexpression, large-scale survey PMID:21341307; overexpression, classical genetics, "genetic tug-of-war" method to identify dosage-sensitive genes by measuring the copy number limit fo PMID:23275495
- PMR1: null, competitive growth PMID:21191185; overexpression, large-scale survey PMID:21341307; null, systematic mutation set PMID:21341307; 1 more
- PMS1 (ATP-binding mismatch repair protein): null, systematic mutation set PMID:21341307
- PMT1: null, systematic mutation set PMID:21341307
- PMT2: null, systematic mutation set PMID:24151994
- PMT5: overexpression, large-scale survey PMID:21341307
- PNO1: overexpression, large-scale survey PMID:21341307
- PNS1: overexpression, large-scale survey PMID:21341307
- POB3: overexpression, large-scale survey PMID:21341307
- POC4: null, systematic mutation set PMID:21341307; null, systematic mutation set PMID:24151994
- POL1: overexpression, large-scale survey PMID:21341307
- POL3: reduction of function, classical genetics PMID:24388879
- POL30: overexpression, large-scale survey PMID:21341307; reduction of function, classical genetics, YPD PMID:35338218
- POL32: overexpression, large-scale survey PMID:21341307
- POM152: overexpression, classical genetics, "genetic tug-of-war" method to identify dosage-sensitive genes by measuring the copy number limit fo PMID:23275495
- POP2: null, systematic mutation set PMID:21341307; null, systematic mutation set PMID:23021432; null, systematic mutation set PMID:24151994
- POR1 (porin POR1): overexpression, classical genetics, "genetic tug-of-war" method to identify dosage-sensitive genes by measuring the copy number limit fo PMID:23275495; null, systematic mutation set PMID:24151994
- POS5: null, classical genetics PMID:12727869; null, systematic mutation set PMID:21341307; null, systematic mutation set PMID:23021432; 1 more
- PPA2 (inorganic diphosphatase PPA2): null, systematic mutation set PMID:21341307; null, systematic mutation set PMID:23021432
- PPE1: overexpression, large-scale survey PMID:21341307; null, systematic mutation set PMID:24151994
- PPM1: null, classical genetics PMID:18456835
- PPM2 (tRNA methyltransferase PPM2): overexpression, large-scale survey PMID:21341307
- PPN1: overexpression, large-scale survey PMID:21341307
- PPR1: null, systematic mutation set PMID:21341307
- PPT2: null, systematic mutation set PMID:23021432
- PPZ1: overexpression, large-scale survey PMID:21341307; overexpression, classical genetics, "genetic tug-of-war" method to identify dosage-sensitive genes by measuring the copy number limit fo PMID:23275495; overexpression, classical genetics, SC-ura | doxycycline (100μg/ml) PMID:33086699
- PPZ2: overexpression, large-scale survey PMID:21341307; overexpression, classical genetics, "genetic tug-of-war" method to identify dosage-sensitive genes by measuring the copy number limit fo PMID:23275495
- PRB1: overexpression, large-scale survey PMID:21341307; overexpression, classical genetics, "genetic tug-of-war" method to identify dosage-sensitive genes by measuring the copy number limit fo PMID:23275495
- PRC1: overexpression, large-scale survey PMID:21341307
- PRE9: null, systematic mutation set PMID:21341307; null, systematic mutation set PMID:24151994
- PRK1: overexpression, large-scale survey PMID:21341307; overexpression, classical genetics, "genetic tug-of-war" method to identify dosage-sensitive genes by measuring the copy number limit fo PMID:23275495
- PRM1: overexpression, large-scale survey PMID:21341307
- PRM10: overexpression, large-scale survey PMID:21341307
- PRM6 (pheromone-regulated K(+) transporter PRM6): overexpression, large-scale survey PMID:21341307
- PRO1 (glutamate 5-kinase): null, systematic mutation set PMID:21341307; null, systematic mutation set PMID:23021432; null, systematic mutation set PMID:24151994
- PRO2: null, systematic mutation set PMID:21341307; null, systematic mutation set PMID:23021432
- PRP18: null, systematic mutation set PMID:23021432; null, systematic mutation set PMID:24151994
- PRP38: overexpression, large-scale survey PMID:21341307
- PRP43: overexpression, large-scale survey PMID:21341307
- PRR1 (serine/threonine protein kinase PRR1): null, systematic mutation set PMID:21341307
- PRS3: null, systematic mutation set PMID:21341307; null, systematic mutation set PMID:23021432
- PRS5: null, systematic mutation set PMID:24151994
- PRY1: overexpression, large-scale survey PMID:21341307
- PRY2: null, systematic mutation set PMID:21341307
- PRY3: overexpression, large-scale survey PMID:21341307
- PSD1: overexpression, large-scale survey PMID:21341307
- PSE1: overexpression, classical genetics, "genetic tug-of-war" method to identify dosage-sensitive genes by measuring the copy number limit fo PMID:23275495
- PSF3: overexpression, large-scale survey PMID:21341307
- PSG1: overexpression, large-scale survey PMID:21341307
- PSH1 (ubiquitin-protein ligase PSH1): overexpression, large-scale survey PMID:21341307
- PSK2: null, systematic mutation set PMID:21341307
- PSP1: overexpression, large-scale survey PMID:21341307
- PSR1: overexpression, large-scale survey PMID:21341307
- PSR2 (putative phosphatase): overexpression, large-scale survey PMID:21341307
- PSY4: null, systematic mutation set PMID:21341307
- PTC1: null, systematic mutation set PMID:21341307
- PTC5 (type 2C protein phosphatase PTC5): overexpression, large-scale survey PMID:21341307
- PTH2: null, systematic mutation set PMID:21341307
- PUB1: overexpression, classical genetics, "genetic tug-of-war" method to identify dosage-sensitive genes by measuring the copy number limit fo PMID:23275495
- PUF3: overexpression, large-scale survey PMID:21341307
- PUF4: overexpression, large-scale survey PMID:21341307; null, systematic mutation set PMID:21341307
- PUF6 (Puf6p): overexpression, large-scale survey PMID:21341307; null, systematic mutation set PMID:21341307; null, systematic mutation set PMID:24151994
- PUL3: overexpression, large-scale survey PMID:21341307
- PUN1: overexpression, large-scale survey PMID:21341307
- PUP3: overexpression, large-scale survey PMID:21341307
- PUS1: overexpression, large-scale survey PMID:21341307
- PUS4: overexpression, large-scale survey PMID:21341307
- PXP3: overexpression, large-scale survey PMID:21341307; null, systematic mutation set PMID:21341307
- PXR1: overexpression, large-scale survey PMID:21341307
- PYC2: null, classical genetics PMID:8185321
- QCR7: null, systematic mutation set PMID:21341307; null, systematic mutation set PMID:23021432; null, systematic mutation set PMID:24151994
- QCR8: null, systematic mutation set PMID:23021432; null, systematic mutation set PMID:24151994
- QDR1: overexpression, large-scale survey PMID:21341307
- QDR2: null, systematic mutation set PMID:23021432
- QDR3: overexpression, large-scale survey PMID:21341307
- QRI5 (mitochondrial 37S ribosomal protein mS38 QRI5): null, systematic mutation set PMID:21341307; null, systematic mutation set PMID:23021432
- QRI7: null, systematic mutation set PMID:24151994
- RAD1: conditional, classical genetics, 50% increase in doubling time PMID:2192377
- RAD18: conditional, classical genetics, 50% increase in doubling time PMID:2192377; null, systematic mutation set PMID:23021432
- RAD2 (ssDNA endodeoxyribonuclease RAD2): overexpression, large-scale survey PMID:21341307; null, systematic mutation set PMID:23021432
- RAD23: overexpression, large-scale survey PMID:21341307
- RAD27: null, systematic mutation set PMID:24151994
- RAD33: null, systematic mutation set PMID:24151994
- RAD50: null, homozygous diploid PMID:22589700; null, systematic mutation set PMID:23021432; null, systematic mutation set PMID:24151994
- RAD51: null, systematic mutation set PMID:24151994
- RAD52: null, systematic mutation set PMID:24151994
- RAD54 (DNA-dependent ATPase RAD54): conditional, classical genetics, 75% increase in doubling time PMID:2192377
- RAD57: null, systematic mutation set PMID:24151994
- RAD6: conditional, classical genetics, 50% increase in doubling time PMID:2192377; overexpression, large-scale survey PMID:21341307; null, systematic mutation set PMID:21341307; 1 more
- RAD61: overexpression, large-scale survey PMID:21341307
- RAD9: overexpression, large-scale survey PMID:21341307
- RAI1: null, systematic mutation set PMID:21341307; null, systematic mutation set PMID:23021432; null, systematic mutation set PMID:24151994
- RAM1: null, systematic mutation set PMID:21341307; null, systematic mutation set PMID:24151994
- RAP1: conditional, classical genetics, semipermissive temperature (32°C) PMID:2225074; overexpression, large-scale survey PMID:21341307
- RBD2: overexpression, large-scale survey PMID:21341307
- RBH2: overexpression, large-scale survey PMID:21341307
- RBP95: overexpression, large-scale survey PMID:21341307
- RBS1 (Rbs1p): overexpression, large-scale survey PMID:21341307
- RCE1: overexpression, large-scale survey PMID:21341307
- RCF1: null, classical genetics, hypoxic conditions, glucose carbon source, defect is only observed under hypoxic conditions PMID:22342701
- RCK1: overexpression, large-scale survey PMID:21341307
- RCK2: overexpression, large-scale survey PMID:21341307
- RCR1: overexpression, large-scale survey PMID:21341307
- RCR2: overexpression, large-scale survey PMID:21341307
- RCY1: null, classical genetics PMID:10029995; overexpression, large-scale survey PMID:21341307; null, systematic mutation set PMID:24151994
- RDI1: overexpression, large-scale survey PMID:21341307
- RDS2: overexpression, large-scale survey PMID:21341307
- REA1: reduction of function, classical genetics PMID:19737519
- REC114: overexpression, large-scale survey PMID:21341307
- REF2 (RNA-processing protein REF2): overexpression, large-scale survey PMID:21341307; null, systematic mutation set PMID:21341307; null, systematic mutation set PMID:23021432; 1 more
- REG1: null, systematic mutation set PMID:24151994
- REI1: null, competitive growth PMID:21191185; overexpression, large-scale survey PMID:21341307; null, systematic mutation set PMID:21341307
- RER2: null, classical genetics, severe growth defect PMID:9858571
- RFA1: overexpression, large-scale survey PMID:21341307
- RFA2: overexpression, large-scale survey PMID:21341307
- RFC2: reduction of function, classical genetics PMID:11549622
- RFT1 (glycolipid translocation protein): overexpression, large-scale survey PMID:21341307
- RFU1: overexpression, large-scale survey PMID:21341307
- RGA1: overexpression, large-scale survey PMID:21341307
- RGC1: overexpression, large-scale survey PMID:21341307
- RGD1: overexpression, large-scale survey PMID:21341307; null, systematic mutation set PMID:24151994
- RGD2: overexpression, large-scale survey PMID:21341307
- RGD3: overexpression, large-scale survey PMID:21341307
- RGI1: null, systematic mutation set PMID:21341307
- RGP1: null, systematic mutation set PMID:23021432
- RGS2 (GTPase-activating protein RGS2): overexpression, large-scale survey PMID:21341307
- RHO4: null, systematic mutation set PMID:24151994
- RHO5: overexpression, large-scale survey PMID:21341307
- RIA1 (GTPase RIA1): null, classical genetics, slow growth PMID:19797079; overexpression, large-scale survey PMID:21341307
- RIB3: overexpression, large-scale survey PMID:21341307
- RIB4: null, systematic mutation set PMID:21341307; null, systematic mutation set PMID:24151994
- RIC1: null, systematic mutation set PMID:24151994
- RIM1: null, systematic mutation set PMID:21341307
- RIM15: overexpression, large-scale survey PMID:21341307
- RIM20: overexpression, large-scale survey PMID:21341307
- RIM21: null, systematic mutation set PMID:21341307
- RIM4: overexpression, large-scale survey PMID:21341307
- RIM9: overexpression, large-scale survey PMID:21341307
- RIP1: null, systematic mutation set PMID:24151994
- RIX1: overexpression, large-scale survey PMID:21341307
- RIX7: overexpression, large-scale survey PMID:21341307
- RKM1 (protein-lysine N-methyltransferase): overexpression, large-scale survey PMID:21341307
- RKM3: null, classical genetics, slight decrease PMID:19806183; overexpression, large-scale survey PMID:21341307
- RKM4: overexpression, large-scale survey PMID:21341307
- RLF2: overexpression, large-scale survey PMID:21341307; null, systematic mutation set PMID:24151994
- RLM1: overexpression, large-scale survey PMID:21341307
- RLP24 (ATPase-activating ribosome biosynthesis protein): overexpression, large-scale survey PMID:21341307
- RMD9: null, systematic mutation set PMID:23021432
- RMI1: null, systematic mutation set PMID:21341307; null, systematic mutation set PMID:24151994
- RML2: null, systematic mutation set PMID:23021432; null, systematic mutation set PMID:24151994
- RNA14: overexpression, large-scale survey PMID:21341307
- RNH201: null, systematic mutation set PMID:21341307
- RNQ1 (prion domain-containing protein RNQ1): overexpression, large-scale survey PMID:21341307
- RNR1: null, systematic mutation set PMID:23021432; null, systematic mutation set PMID:24151994
- RNR4 (ribonucleotide-diphosphate reductase subunit RNR4): overexpression, large-scale survey PMID:21341307; null, systematic mutation set PMID:21341307; null, systematic mutation set PMID:23021432; 1 more
- ROF1: overexpression, large-scale survey PMID:21341307
- ROX1: overexpression, large-scale survey PMID:21341307
- ROX3: null, systematic mutation set PMID:21341307; null, systematic mutation set PMID:23021432; null, systematic mutation set PMID:24151994
- ROY1: overexpression, large-scale survey PMID:21341307
- RPA12: null, systematic mutation set PMID:21341307; null, systematic mutation set PMID:24151994
- RPA14: null, systematic mutation set PMID:21341307; null, systematic mutation set PMID:24151994
- RPA34: overexpression, large-scale survey PMID:21341307; null, systematic mutation set PMID:21341307; null, systematic mutation set PMID:24151994
- RPA49: null, systematic mutation set PMID:21341307; null, systematic mutation set PMID:23021432; null, systematic mutation set PMID:24151994
- RPB11: reduction of function, classical genetics PMID:16537912
- RPB4: null, classical genetics, permissive temperature (24°C), slow growth rate; similar results at 30 deg C PMID:2674672; null, systematic mutation set PMID:21341307; null, systematic mutation set PMID:23021432; 1 more
- RPB9: null, systematic mutation set PMID:21341307; null, systematic mutation set PMID:23021432
- RPC31: overexpression, large-scale survey PMID:21341307
- RPC34: overexpression, large-scale survey PMID:21341307
- RPD3: null, systematic mutation set PMID:21341307
- RPE1: null, systematic mutation set PMID:24151994
- RPG1: conditional, classical genetics PMID:10488093; overexpression, large-scale survey PMID:21341307
- RPH1: overexpression, large-scale survey PMID:21341307; null, systematic mutation set PMID:23021432
- RPL10: reduction of function, classical genetics PMID:18824477
- RPL11A: null, classical genetics PMID:3282992
- RPL11B (60S ribosomal protein uL5 RPL11B): null, systematic mutation set PMID:21341307; null, systematic mutation set PMID:24151994
- RPL12A: null, classical genetics PMID:9822666; null, systematic mutation set PMID:23021432; null, systematic mutation set PMID:24151994
- RPL12B: null, systematic mutation set PMID:21341307; null, systematic mutation set PMID:23021432; null, systematic mutation set PMID:24151994
- RPL13A: null, classical genetics PMID:18423200; null, competitive growth PMID:21191185; null, systematic mutation set PMID:21341307; 1 more
- RPL13B: null, systematic mutation set PMID:21341307; null, systematic mutation set PMID:23021432; null, systematic mutation set PMID:24151994
- RPL14A: null, systematic mutation set PMID:21341307; reduction of function, competitive growth, mutant allele is a precise deletion of the intron; fitness is less than 90% that of wild type PMID:22000012; null, systematic mutation set PMID:24151994
- RPL15A (60S ribosomal protein eL15 RPL15A): overexpression, large-scale survey PMID:21341307; overexpression, classical genetics, "genetic tug-of-war" method to identify dosage-sensitive genes by measuring the copy number limit fo PMID:23275495
- RPL15B: overexpression, large-scale survey PMID:21341307
- RPL16A: null, systematic mutation set PMID:21341307
- RPL16B: null, systematic mutation set PMID:21341307; null, systematic mutation set PMID:24151994
- RPL17B: null, systematic mutation set PMID:21341307; null, systematic mutation set PMID:24151994
- RPL19A (60S ribosomal protein eL19 RPL19A): null, classical genetics PMID:18423200; null, competitive growth PMID:21191185; null, systematic mutation set PMID:21341307; 2 more
- RPL19B: null, systematic mutation set PMID:21341307; null, systematic mutation set PMID:24151994
- RPL1B: null, classical genetics PMID:7651424; null, systematic mutation set PMID:21341307; null, systematic mutation set PMID:23021432; 1 more
- RPL20A: null, systematic mutation set PMID:23021432; null, systematic mutation set PMID:24151994
- RPL20B: null, classical genetics PMID:18423200; null, systematic mutation set PMID:24151994
- RPL21A: null, systematic mutation set PMID:21341307; null, systematic mutation set PMID:23021432
- RPL21B: null, classical genetics PMID:18423200; null, competitive growth PMID:21191185; null, systematic mutation set PMID:21341307
- RPL22A (60S ribosomal protein eL22 RPL22A): null, classical genetics PMID:18423200; null, competitive growth PMID:21191185; null, systematic mutation set PMID:21341307; 2 more
- RPL23A: null, classical genetics PMID:18423200; null, competitive growth PMID:21191185; overexpression, large-scale survey PMID:21341307; 2 more
- RPL23B: null, systematic mutation set PMID:21341307
- RPL24A: reduction of function, competitive growth, mutant allele is a precise deletion of the intron; fitness is less than 90% that of wild type PMID:22000012; null, systematic mutation set PMID:24151994
- RPL24B: null, systematic mutation set PMID:24151994
- RPL25 (60S ribosomal protein uL23 RPL25): overexpression, large-scale survey PMID:21341307
- RPL26B: reduction of function, competitive growth, mutant allele is a precise deletion of the intron; fitness is less than 90% that of wild type PMID:22000012; null, systematic mutation set PMID:24151994
- RPL27A: reduction of function, competitive growth, mutant allele is a precise deletion of the intron; fitness is less than 90% that of wild type PMID:22000012; null, systematic mutation set PMID:23021432; null, systematic mutation set PMID:24151994
- RPL27B: null, systematic mutation set PMID:24151994
- RPL28: reduction of function, competitive growth, mutant allele is a precise deletion of the intron; fitness is less than 90% that of wild type PMID:22000012
- RPL29: null, classical genetics PMID:18423200; null, competitive growth PMID:21191185; null, systematic mutation set PMID:21341307; 1 more
- RPL2A (60S ribosomal protein uL2 RPL2A): null, systematic mutation set PMID:21341307; null, systematic mutation set PMID:24151994
- RPL2B: null, systematic mutation set PMID:21341307; reduction of function, competitive growth, mutant allele is a precise deletion of the intron; fitness is less than 90% that of wild type PMID:22000012; null, classical genetics PMID:22835029; 4 more
- RPL30: reduction of function, classical genetics PMID:8643676; reduction of function, classical genetics, mutant protein fails to bind to and autoregulate its own mRNA PMID:9121443
- RPL31A: null, classical genetics PMID:18423200; null, competitive growth PMID:21191185; null, systematic mutation set PMID:21341307; 2 more
- RPL31B: null, systematic mutation set PMID:21341307
- RPL33B: null, systematic mutation set PMID:24151994
- RPL34A: null, systematic mutation set PMID:21341307
- RPL34B: null, classical genetics PMID:18423200; null, systematic mutation set PMID:24151994
- RPL35A: null, classical genetics PMID:20392820; reduction of function, competitive growth, mutant allele is a precise deletion of the intron; fitness is less than 90% that of wild type PMID:22000012; null, systematic mutation set PMID:24151994
- RPL35B: null, classical genetics PMID:20392820; reduction of function, competitive growth, mutant allele is a precise deletion of the intron; fitness is less than 90% that of wild type PMID:22000012; null, systematic mutation set PMID:24151994
- RPL36A: null, systematic mutation set PMID:24151994
- RPL37A: null, systematic mutation set PMID:21341307; null, systematic mutation set PMID:24151994
- RPL37B: null, competitive growth PMID:21191185; null, systematic mutation set PMID:21341307
- RPL39: null, systematic mutation set PMID:21341307; null, systematic mutation set PMID:23021432; null, systematic mutation set PMID:24151994
- RPL40A: null, systematic mutation set PMID:21341307
- RPL41A: overexpression, large-scale survey PMID:21341307
- RPL41B: overexpression, large-scale survey PMID:21341307
- RPL43A: null, classical genetics PMID:10588896; null, systematic mutation set PMID:21341307; null, systematic mutation set PMID:24151994
- RPL43B: null, classical genetics PMID:10588896; null, classical genetics PMID:18423200; null, competitive growth PMID:21191185; 1 more
- RPL4A (60S ribosomal protein uL4 RPL4A): null, systematic mutation set PMID:24151994
- RPL6A: null, systematic mutation set PMID:24151994
- RPL6B: null, classical genetics PMID:18423200; null, competitive growth PMID:21191185; null, systematic mutation set PMID:21341307; 1 more
- RPL7A: null, classical genetics PMID:18423200; null, competitive growth PMID:21191185; null, systematic mutation set PMID:21341307; 2 more
- RPL7B: reduction of function, competitive growth, fitness is less than 90% that of wild type; mutant allele is a precise deletion of the first intron PMID:22000012
- RPL8A (60S ribosomal protein eL8 RPL8A): null, systematic mutation set PMID:21341307; null, systematic mutation set PMID:24151994
- RPL8B: null, systematic mutation set PMID:24151994
- RPL9A: null, classical genetics PMID:18423200; null, competitive growth PMID:21191185; overexpression, large-scale survey PMID:21341307; 1 more

Phenotype: vegetative growth: decreased rate
Growth under standard culture conditions (liquid or solid media).
Child terms with annotated genes: vegetative growth: decreased rate (ethanol) (2); vegetative growth: decreased rate (furfural) (1); vegetative growth: decreased rate (acetic acid | furfural | phenol) (4); vegetative growth: decreased rate (zinc sulfate) (1); vegetative growth: decreased rate (manganese(2+)) (1); vegetative growth: decreased rate (hydrogen peroxide) (1); vegetative growth: decreased rate (arginine) (1); vegetative growth: decreased rate (galactose) (81); vegetative growth: decreased rate (sodium chloride) (8); vegetative growth: decreased rate (1,4-dithiothreitol) (40); vegetative growth: decreased rate (dTMP) (1); vegetative growth: decreased rate (5-methyltryptophan) (1)
